Disease: developmental and epileptic encephalopathy 62
Species: Homo sapiens
Database: Alliance of Genome Resources disease annotations
Description: A developmental and epileptic encephalopathy characterized by onset of refractory seizures in the first weeks or months of life, severe to profound developmental delay, hypotonia, and impaired motor and cognitive development that has material basis in heterozygous mutation in the SCN3A gene on chromosome 2q24.
Identifier: DOID:0080420
Synonyms: DEE62; early infantile epileptic encephalopathy 62; EIEE62; SCN3A-RELATED NEURODEVELOPMENTAL DISORDER
Parent terms: is a early infantile epileptic encephalopathy; is a autosomal dominant disease; is a developmental and epileptic encephalopathy
Evidence codes: IAGP association of genotype and phenotype

Associated genes (1):
- SCN3A (sodium voltage-gated channel alpha subunit 3): implicated, IAGP
